# regulation of vasculogenesis

Organism: Sus scrofa
Source: Gene Ontology annotations
Aspect: biological process
Evidence codes: IEA electronic annotation

Any process that modulates the frequency, rate or extent of vasculogenesis.

Genes annotated directly (2):
- EMP2 (epithelial membrane protein 2): involved in, IEA
- HEY2 (hes related family bHLH transcription factor with YRPW motif 2): involved in, IEA

Further genes annotated to more specific terms (9):
UCN2, ADM, RRAS, TMEM100, DSP, RAP1A, RAPGEF2, KDR, CD34

Identifier: GO:2001212
Synonyms: regulation of vascular morphogenesis
Parent terms: is a regulation of cell differentiation
Regulates: regulates vasculogenesis
Child terms with annotated genes: negative regulation of vasculogenesis (1); positive regulation of vasculogenesis (8)
